Disease: Amaurosis Hypertrichosis
Species: Rattus norvegicus
Database: Rat Genome Database disease ontology annotations
Identifier: DOID:9001979
Synonyms: amaurosis congenita, cone-rod type, with congenital hypertrichosis; cone-rod congenital amaurosis associated with congenital hypertrichosis; cone-rod type congenital amaurosis with congenital hypertrichosis
Parent terms: is a retinitis pigmentosa; is a Leber congenital amaurosis; is a hypertrichosis
Evidence codes: ISO sequence orthology

Genes annotated directly (1):
- Cnnm4 (cyclin and CBS domain divalent metal cation transport mediator 4): ISO from CTD
